gamma-tubulin binding (GO:0043015)
Mus musculus, miEAA, GO Annotations indirect mature

microRNAs (51):
- mmu-miR-10a-5p
- mmu-miR-10b-5p
- mmu-miR-125b-2-3p
- mmu-miR-1264-3p
- mmu-miR-1306-5p
- mmu-miR-149-5p
- mmu-miR-150-5p
- mmu-miR-181a-5p
- mmu-miR-181b-5p
- mmu-miR-181c-5p
- mmu-miR-181d-5p
- mmu-miR-1896
- mmu-miR-210-3p
- mmu-miR-224-5p
- mmu-miR-297b-3p
- mmu-miR-301b-3p
- mmu-miR-3064-5p
- mmu-miR-3065-5p
- mmu-miR-3073a-5p
- mmu-miR-3074-5p
- mmu-miR-3085-3p
- mmu-miR-3110-5p
- mmu-miR-324-3p
- mmu-miR-328-3p
- mmu-miR-329-3p
- mmu-miR-337-3p
- mmu-miR-340-5p
- mmu-miR-3473c
- mmu-miR-3473d
- mmu-miR-34b-5p
- mmu-miR-362-3p
- mmu-miR-409-3p
- mmu-miR-425-5p
- mmu-miR-466a-3p
- mmu-miR-466d-3p
- mmu-miR-466e-3p
- mmu-miR-466f-3p
- mmu-miR-466i-3p
- mmu-miR-466n-3p
- mmu-miR-467g
- mmu-miR-5125
- mmu-miR-5127
- mmu-miR-543-3p
- mmu-miR-582-3p
- mmu-miR-669f-3p
- mmu-miR-669m-3p
- mmu-miR-674-5p
- mmu-miR-691
- mmu-miR-743a-3p
- mmu-miR-743b-3p
- mmu-miR-9-5p
